NPAS3 (neuronal PAS domain protein 3)
Homo sapiens, ChEA3 tissue library, lung

Content: genes co-expressed with the factor in samples of this tissue

Co-expressed genes (300):
LYPD4, CDKL1, SLC4A1, DPP6, ZNF320, ZNF66, CACNA1A, ZNF268, AMER3, GPLD1, SLC26A4, ZNF483, MDGA2, AFMID, TRIM72, KLLN, EMX2, ZNF969P, LGI1, TTC39C, SFI1, LRRC4C, MOGAT3, PPM1N, SLC25A48,
PCDHGB6, FAM76A, PPARA, BROX, AC000367.1, NEK8, PLD5, AC083899.1, ALG14, COMMD4, GCM1, RSRC1, PPIL6, PCNX2, FOXP2, ZNF333, PCDHB1, SUZ12P1, RSKR, MIGA1, SLC30A7, MTHFD2P1, HTATSF1P1, SPATA17, SULT1A1,
SCUBE1, KLHL30, SLITRK1, NIFKP4, RPS3AP46, RBM22P2, ZNF414, SYCP3, GPR35, MYH7B, CTD-2062F14.2, RPS2P45, ENPP1, EFR3B, FBXO48, RHD, CELF5, PIGX, SIX3, KXD1, USF1, BPNT1, SERAC1, ZNF280B, LRRC37A,
ICA1L, RP3-455H14.1, RND2, FBXL17, RP5-994D16.11, RP11-820K3.2, NR6A1, DAW1, SLC2A4, ANKS4B, CTD-2299E8.1, SLC17A8, LLNLF-187D8.1, KB-1980E6.2, RP11-334E6.2, CELF4, PPIAL4G, ZNF578, AC091493.1, PGBD4, RP11-703I16.3, SEC63P2, DPF3, CSF2RA, CPEB1,
CNR2, RPLP0P2, DCLRE1C, FGF12, FKBP9P1, EFCAB11, KCNJ3, BAG4, DSTNP1, ARID3A, ABC7-42418200C9.1, SSH1, CT55, IBA57, OPRK1, HMGN1P14, ZNF546, SRGAP2B, ZNF527, OR8B7P, MEMO1, TCEANC, ZNF891, ARIH1, CACNA1E,
AP3B2, RP11-503N18.5, RP11-451G4.2, U2AF1L4, ZSWIM1, GPR83, IL1RAPL1, CYCSP35, PRCP, MARVELD3, GDPGP1, CICP27, SLC36A2, NKX3-1, WIPF3, SYT12, RP11-484L7.1, CFAP251, CCNC, PDE11A, SLC60A2P1, AP4S1, CCNDBP1, IL5RA, SETP22,
FOXB1, FADS3, ZNF570, HNRNPA1P40, CADPS, RBFOX3, GRIA4, SDC3, BCDIN3D, TIMM50, ZNF419, STK31, ZDHHC15, GRM3, USP27X, KCNMB1, ZNF284, RP1-34L19.1, SHROOM1, AC074141.3, ADNP, SLC25A45, GPATCH2, EEF1A1P31, TCEANC2,
ZNF286B, AC002429.5, SCLY, DR1, GCNT4, DNASE1, METTL16, CNGB1, ZNF285, ZC2HC1C, SCRG1, RP11-350G24.2, DAAM1, CRPPA, WBP2NL, RP11-628J14.1, DCUN1D3, RPGRIP1L, NPFFR1, COL19A1, TRIM41, TIPE1, AC013470.6, ACVR2B, ZNG1E,
RP11-159K7.1, MAS1, NOVA1, SCN2B, PTGIR, SPMIP5, DNAL1, SLC29A4, INTS6, PLAG1, PCSK6, FUT2, RP11-113I24.1, AC004386.4, MYO15A, ZNF652, RAD52, MEIOC, PCDHGA10, SCIN, MSX1, ASGR1, RP11-93O17.2, SLC3A1, SPATA4,
ANKRD13D, BAP1, SUCLG2P4, NOS1AP, FAM234B, FAM110D, SLC15A1, HINT3, NOG, PDGFA, TMPRSS11B, SLC35F1, KIN, MS4A10, XKR4, RP11-111M22.2, ZNF836, FAM110B, RP11-324H7.1, ZNF492, AP1M1, MOBP, ANKRD62, HNRNPA1P54, AC008686.1,
OSBPL6, SYT14, FEM1A, ATP8A2, SLC13A1, KSR2, FANCD2, PIAS2, ZNF26, ACVR2A, NOX4, ZSCAN4, GSTO2, NAALADL2, PEAK3, GPALPP1, NKAP, PAK5, RP4-569D19.5, TRIM59, NUGGC, GRIN2A, PEX26, RRN3P3, BTBD9,
KIAA1210, LILRA5, FMR1, RP4-791C19.1, THRB, PRKN, EBF1, ZBTB20, THAP5, MRPS23, NOL9, ABCB9, DLX6, COMP, BCL10, CNKSR2, RP11-617J18.1, MYADML, RNF150, CSMD1, CAMK2B, STAG3L2, MIA2, TLL2, TOX4
